Organism: Homo sapiens
Source: Harmonizome dataset CCLE Cell Line Gene Expression Profiles
Set type: cell line
Association: gene-cell line associations by differential expression of gene across cell lines
Measurement: gene expression by microarray

High expression (447):
DAOA-AS1, ADAMTS20, ZSWIM2, SPATA2L, CNTNAP4, AXIN2, LOC441666, HNRNPH3, ZNF248, PCDH15, ZNF234, ROCK1, NDUFB8, ZNF37A, ZCCHC3, XRCC3, ANKRD28, ING2, TIMM23, OXR1, ZC3H14, COIL, ZIC1, ABRA, EPHA7,
MDGA2, CCDC171, ZIC4, CERS1, LYSET, GNAI1, ZNF239, ING5, CTU2, ABI2, BCKDHB, LOC100507461, SLC30A8, ROBO2, MAGI2-AS3, BMS1, ALX1, NAV3, CYB5B, YAF2, ELOVL4, CIB3, MTG1, BCCIP, NANP,
ARL16, NAB2, LOC100630918, ZSCAN5A, CCDC160, PTCH1, FAM171B, MGC12916, HDAC9, COX20, LOC730236, SMYD5, DKK2, GATAD2A, FLVCR1-DT, NDST4, CA11, WTIP, PCDHB5, PDCD11, MGC45800, LOC442028, NPM3, CALCRL, SLC35A4,
RERGL, PCDH9, CFAP418, TSPYL1, TIAL1, SFXN4, GCG, KERA, LINC00327, RBM19, PCDHB18P, UTF1, SEC23IP, SNRPB, RNF40, GUF1, NDUFA13, OLFM3, EPHA6, SPNS1, PCGF1, AACSP1, HEATR6, CCDC85A, ZC3H15,
ZNF629, GLRX3, RNFT1, MRPS9, DDX49, TENT5A, LOC441601, AUP1, DDX43, CC2D2A, WDR75, POLR1A, RNF17, TIMCC, GNAT3, STRADA, NOL11, THADA, LHX4, HCG9, PCM1, RBBP9, ZNF696, CTRL, GAGE1,
CIAPIN1, MRFAP1, ITPK1-AS1, ZNF678, C5orf58, SYPL2, AMDHD1, SFSWAP, MCM9, CCT7, ZNF668, STXBP4, FANCC, GPATCH1, AP3M1, RAD51B, RBM28, FLCN, PLEKHG2, TEX15, CCDC102A, NCAM2, WDR17, TET1, PCDHB3,
RGS9BP, NOL12, HOXD13, PIK3C2G, ZNF804A, CHST10, FAAP24, DESI2, MACROH2A2, KXD1, CEP112, RTCB, PDGFRL, EPYC, SSBP4, SETD3, HIRA, ALDH7A1, PSMF1, NFU1, RPL27A, CDC34, PRR19, SH2B1, LRPPRC,
CCDC142, ADGRE3, COX10, NOC3L, ZNF473, NOLC1, TWIST1, RUFY2, NDUFC1, KCNIP2, GASK1B, DDX19A, NCAPH, MCRS1, MVD, DDX55, MRPS5, TPTE, MGC16275, POLG2, TUBGCP2, DPCD, PLAC8L1, SIN3B, CCT4,
PTRH2, NKX6-1, TEX261, DNM3OS, CUTC, ZNF142, LOC100505555, GCFC2, TFAM, THAP11, MRPL19, LETM1, SLC17A7, LYRM4, CAPN7, HSPA4, CDO1, MARK3, LOC339975, PRKD3, DMRTC2, STK32C, TEDC1, LINC01553, NIF3L1,
CSRNP3, CHRAC1, USP39, CBX2, RFPL2, ESX1, ECD, SYMPK, ITPA, APRT, VN1R2, TUBD1, IMMT, RPS19BP1, MARCHF5, SEMA3D, ASPNAT, SF3B6, EXOSC7, GRWD1, FAM204A, MED28, PSMC5, MYO16, RTN4R,
PRPF31, CECR7, LAMC3, DDX21, HSD17B14, MIR1915HG, KCNG3, ATP5PB, PANX3, MKKS, DCAF16, GRIA2, PEX2, LRP3, TRMT112, LRRC4C, BMPR1A, LOC284950, SNRNP70, ARL3, EDNRA, SLIT2, PRKACB, RPS24, SMNDC1,
TARBP2, C11ORF48, THUMPD3, FBXL19, NDUFS3, RPL38, HRK, TIMM10B, ESF1, SEMA3A, MUSK, TRPS1, ZNF143, METTL23, MRPL35, C22orf39, UTP18, USP34, NUDT14, NSMCE4A, NDUFB1, WIF1, MEOX2, CALHM5, CINP,
PIGC, PCDHGB7, EXOC6, IFIH1, ATP5MJ, RBM20, EMX1, RPL31, PRMT3, LOC730098, CNNM2, CNPY1, PPRC1, RND2, MCRIP1, VARS2, HDHD5, FUS, KLHDC4, BIRC5, MRPS7, MRPL27, SERTAD1, GLRX5, TMEM59L,
CDC7, CSPG5, LOC100506331, RFTN2, SKIDA1, EIF4E2, DNAJC2, COL3A1, DOCK3, GBX2, TPGS1, PPM1J, DOCK1, PDRG1, DUSP19, GABRD, SPRED2, TUFM, WDCP, ABRAXAS2, NUP160, NOP16, INO80E, PHB1, NIP7,
ATF1, SAGE1, PEX26, LRP4, ATXN7L2, SAE1, DELE1, HELLS, WDR35, SLC30A3, CPSF2, RRP12, ANKRD30A, PRR14, EXOSC4, NOL10, TCTN3, ZNF689, FBXL12, SERPINB11, RPS27A, SUGP1, PROK1, LOC100130992, PEPD,
COX8A, ATXN2, ZIM2, TOMM40L, EP300, DDX46, MORN2, OLFML1, PGBDF, PEG3-AS1, HDHD5-AS1, AMZ2P1, CIMAP3, FGF20, SNRPD3, TMEM11, ADRA2C, SLF2, IDH3B, DYNC2H1, DDX42, TBC1D12, DAB2, PCBP1, MGME1,
C19orf48P, CWF19L1, PHF2P1, PNPT1, SGCG, FKBP8, EIF5, BTRC, LRRC46, ETF1, MSH2, TATDN2, TMEM161A, SPRY2, DGCR8, ABCA11P, ZNF561, USP51, BMP5, SNRPF, NDUFAF5, HDDC2, STX5, RBPMS2, NR2E1,
SOX12, ATP13A1, CDC14B, SH3GL1, RPE, PRDM6, ZNF503-AS2, CADM2, ISYNA1, COL21A1, ZNF354A, RPS6KB1, EXD1, PHF6, NUDT13, PEG3, VEGFC, PARP2, PAPOLA, MIEF1, BUD31, ZNF485

Low expression (277):
HERPUD2 TSC2 SPSB3 GPAM LOC286359 TDRD10 NUDCD3 DIS3L2 ANKRA2 SLC23A1 ALDH16A1 LOC100507165 IL10RB USE1 DNASE1L1 APLNR CHADL HTR6 RBM23 TCHP FGGY ARMCX3 LMBRD1 STK32A BOLL
PIH1D1 RNF113A MORN3 PP12719 IQCN PLA2G5 PARP10 TP53I13 STPG2 TRIM56 CFHR5 LYSMD3 BTBD6 LIMK2 XDH C1QTNF1 GADD45A LOC100507403 SFXN3 KDSR SRC JMJD8 SLAMF8 HNRNPA2B1 NQO1
HAND1 FCER1G DACT2 BCAT2 ZNF512 VPS4B LOC100506431 NT5C3B MKNK2 NRIP2 TNFRSF9 ANO2 PKD1 FAS-AS1 DRC1 CATSPERZ ATP9B PLIN5 TRAF3IP2 PAQR7 PIGB SNHG28 PCMTD1 RNF207 TMEM92
H2AZ2 SNHG15 RALA MPZ TMEM35B CASC15 CD1B LOC100507194 DIRAS3 CD177 IRF6 ARSK LOC643733 TAF7L DDO BDH1 KIAA1755 CSRP1 TMEM62 NIPAL3 CUL9 CDK13 ROPN1 RLN2 RLN1
LPO UCP3 SHISA5 TMEM245 CD226 LOC100507530 UBL4A FBXO4 LINC00474 PLEKHM1 PROCA1 PGAM2 IL27 PSME1 PTH1R TMEM161B P4HTM LRFN4 URGCP GZMK ECRG4 ARTN S100A11 CYP2U1 COQ5
CDH17 SLC2A1 CLNK LOC100130950 CPZ GYS1 CCDC169 PCDH12 ZSCAN30 COASY SCGB1D1 CLEC3B ABHD15 CMYA5 GAL3ST1 FLT3LG DAPK2 DLG3 GLYATL1 NBR1 ADGRE5 BSDC1 MAP2K1 OR10A3 CPN1
ERVFRD-1 CSN2 NEFH DHTKD1 FAM151A MGC16025 PPP2R2B H3C1 MROH2B TXNIP UBE2D4 GAL3ST2 TREML4 RHOT1 TFAP2E TBC1D22A BAALC-AS2 PNPLA8 PAQR8 LDHB ITPR3 RP2 HAO2 SERPINA5 TMEM31
ADAM5 OGDH UBXN4 LINC00901 KRABD1 IFNLR1 ZNRF2 TRIM38 TLX1 GSTP1 LPIN1 USHBP1 MBLAC2 FXYD3 MTMR11 IKBKE FAM99B NPHS2 SMR3A C1RL-AS1 TMEM187 UCA1 PTPN18 TSGA10IP TRIM61
OR2F1 FAM219A UBD PLCXD1 GDF5 ZNF350 GRAP DAP PIM3 HAGH WDTC1 IL3 SLC5A10 LY86 SLC41A3 KIR2DL4 FAM174A SLC17A3 PPIA KRCC1 TSPEAR-AS2 PEX6 SUN2 BECN1 TCIRG1
THEM4 INSIG2 DUSP10 PPP1R3B APOL3 SLC15A3 DCDC2B GJB3 GNAO1-AS1 CCNH PRSS3P2 PLA1A CTH MEFV ADCY7 LAIR1 RUNDC1 NLRX1 TAB3 OR7A5 LOC100129935 LOC441204 BICD1 DYSF GH2
GSX1 PIGX PLEKHG6 CILK1 LOC100652768 ERMARD ERAP1 MEI1 POU5F1P4 ALPI HTR3A PURB CXorf38 FURIN RIIAD1 YKT6 TPRG1L ELAPOR1 SH3BP2 PRODH2 MSLN P2RX1 RAPGEF3 MALSU1 NUP42
IGBP1 MS4A6E

Gene set: SNU398
